Organism: Mus musculus
Source: Enrichr library MGI Mammalian Phenotype Level 4 2024
Set type: genes associated with a phenotype
Resource: http://www.informatics.jax.org/

Genes (21):
- Eif2ak2 (eukaryotic translation initiation factor 2-alpha kinase 2)
- Mmp9 (matrix metallopeptidase 9)
- Vipr2 (vasoactive intestinal peptide receptor 2)
- Lgals2 (lectin, galactose-binding, soluble 2)
- Fbn1 (fibrillin 1)
- Il20rb (interleukin 20 receptor beta)
- Gpr34 (G protein-coupled receptor 34)
- Sbsn (suprabasin)
- Il27 (interleukin 27)
- Il10 (interleukin 10)
- Ifng (interferon gamma)
- Foxp3 (forkhead box P3)
- Tsc22d3 (TSC22 domain family, member 3)
- F11r (F11 receptor)
- Pla2g2d (phospholipase A2, group IID)
- Gpa33 (glycoprotein A33 transmembrane)
- Sstr4 (somatostatin receptor 4)
- Ccr1 (C-C motif chemokine receptor 1)
- Trpm7 (transient receptor potential cation channel, subfamily M, member 7)
- Ccr5 (C-C motif chemokine receptor 5)
- Nlrp3 (NLR family, pyrin domain containing 3)

Set: Increased Susceptibility To Type IV Hypersensitivity Reaction MP:0005617
